Organism: Homo sapiens
Source: miEAA, miRTarBase mature

microRNAs (2):
hsa-miR-335-5p, hsa-miR-558

microRNA set: AATK
